microRNA: cfa-miR-6516
Species: Canis lupus familiaris
Database: miRDB v6.0
Method: targets predicted by MirTarget, scored from 50 to 100; a score above 80 is most likely real

Predicted targets, score 80 to 90 (54):
ACSL5, ADGRL2, ARF6, ASB7, ATF1, ATP10D, BBX, CCDC88A, CD164, CGGBP1, COA1, CYP51A1, DCBLD2, DIPK1A, EI24, GRTP1, HEATR6, IRS4, ITGB5, JCHAIN, LSM5, LSM7, MAN1A1, MBOAT1, MYOZ3,
NFE2L2, NKTR, NPHP3, PDE10A, PDS5A, PGAM5, PGRMC2, PLAGL1, PRSS35, RGS7BP, SAV1, SCAI, SIX4, SKI, SLC12A6, SNX18, SSBP2, STK38L, TENT4B, TLCD5, TMEM47, TPP2, UBAC2, VIP, YEATS2,
ZBTB24, ZNF106, ZNF385D, ZNRF3

Predicted targets, score 90 to 100 (21):
ADNP, ATP9B, CAMK1D, CDKN2C, FLRT3, IGF2BP2, LRP8, MYH10, NFAT5, RAB10, RGL1, RTN1, SEC31A, SGIP1, SLC30A1, SLC9A7, SLN, ST3GAL6, THSD7B, TNFSF11, USP25

Transcript models since retired from RefSeq, score 80 or more (153):
XM_003434973, XM_003435650, XM_005615480, XM_005615565, XM_005615566, XM_005619289, XM_005619292, XM_005619664, XM_005620197, XM_005620767, XM_005620768, XM_005621531, XM_005621532, XM_005621916, XM_005623475, XM_005625653, XM_005628161, XM_005628163, XM_005628164, XM_005628337, XM_005628338, XM_005628796, XM_005630920, XM_005631007, XM_005631728,
XM_005631742, XM_005631776, XM_005634301, XM_005634332, XM_005634333, XM_005634334, XM_005635178, XM_005636401, XM_005637119, XM_005637120, XM_005637122, XM_005637123, XM_005637124, XM_005637125, XM_005637126, XM_005637569, XM_005639380, XM_005639618, XM_005639767, XM_005640065, XM_005641706, XM_005641707, XM_005641708, XM_005642083, XM_014106488,
XM_014106499, XM_014106503, XM_014106504, XM_014106537, XM_014106538, XM_014106692, XM_014106693, XM_014106742, XM_014107341, XM_014108042, XM_014108462, XM_014108463, XM_014108464, XM_014108654, XM_014108655, XM_014108656, XM_014108657, XM_014108658, XM_014108659, XM_014108661, XM_014108951, XM_014109415, XM_014110093, XM_014110231, XM_014110379,
XM_014110449, XM_014110452, XM_014110635, XM_014110828, XM_014110832, XM_014110835, XM_014110839, XM_014110844, XM_014110849, XM_014110851, XM_014112318, XM_014112319, XM_014112488, XM_014112574, XM_014112582, XM_014112592, XM_014112595, XM_014112661, XM_014113092, XM_014113096, XM_014113099, XM_014113107, XM_014113109, XM_014113112, XM_014113242,
XM_014113263, XM_014113312, XM_014113594, XM_014113596, XM_014113687, XM_014113688, XM_014113689, XM_014113690, XM_014113691, XM_014113692, XM_014113695, XM_014113698, XM_014113775, XM_014113776, XM_014114393, XM_014114394, XM_014114395, XM_014114396, XM_014114397, XM_014114398, XM_014114399, XM_014114400, XM_014114401, XM_014114402, XM_014114403,
XM_014114405, XM_014114406, XM_014114407, XM_014114415, XM_014114416, XM_014114637, XM_014115507, XM_014115699, XM_014116249, XM_014116665, XM_014117068, XM_014117535, XM_014118915, XM_014118916, XM_014119262, XM_014120631, XM_014121378, XM_536971, XM_541135, XM_543801, XM_543942, XM_545071, XM_547338, XM_549199, XM_844638,
XM_844785, XM_847581, XM_853830
